Organism: Mus musculus
Source: miEAA, GO Annotations indirect mature

microRNAs (14):
- mmu-let-7b-5p
- mmu-miR-136-5p
- mmu-miR-149-5p
- mmu-miR-17-5p
- mmu-miR-19b-3p
- mmu-miR-26a-5p
- mmu-miR-297a-5p
- mmu-miR-301b-3p
- mmu-miR-324-3p
- mmu-miR-34b-5p
- mmu-miR-362-5p
- mmu-miR-541-5p
- mmu-miR-875-3p
- mmu-miR-9-5p

microRNA set: monoatomic cation homeostasis (GO:0055080)
